# vasculature of ovary

Organism: Mus musculus
Source: Alliance of Genome Resources curated wild-type expression
Aspect: anatomical structure

Genes expressed here (4):
- Gata2 (GATA binding protein 2): (TS28, knock-in reporter) PMID:16461905
- Mgp (matrix Gla protein): (TS28, RNA in situ)
- Myh11 (myosin, heavy polypeptide 11, smooth muscle): (TS28, RNA in situ)
- Tie1 (tyrosine kinase with immunoglobulin-like and EGF-like domains 1): (TS28, RNA in situ) PMID:1384789

Identifier: EMAPA:29631
Parent terms: part of ovary
